GO term: promoter-enhancer loop anchoring activity
Species: Danio rerio
Database: Gene Ontology annotations
Description: Bridging together two cis-regulatory elements, colloquially referred to as promoters and/or enhancers, holding two loop anchors together to maintain a chromatin loop.
Identifier: GO:0140585
Synonyms: enhancer-promoter loop anchoring activity
Parent terms: is a chromatin loop anchoring activity
Aspect: molecular function
Evidence codes: IGI genetic interaction; IMP mutant phenotype

Genes annotated directly (1):
- med12 (mediator complex subunit 12): enables, IGI with ZFIN:ZDB-MRPHLNO-080819-1, ZFIN:ZDB-MRPHLNO-111201-1, ZFIN:ZDB-MRPHLNO-111201-3 PMID:25255084; IMP PMID:25255084
